Organism: Homo sapiens
Source: KEA3, GTEx.coexp library
Content: genes co-expressed with the kinase across GTEx samples

Co-expressed genes (299):
GOLPH3, DAPK3, MYL9, PDLIM7, FOXF1, SAE1, DORIP1, LINC01581, NKX3-2, LPP, KLHL42, PNCK, HOXD13, MAF1, KCNMB1, LSM11, LRCH2, UBR1, RBFOX2, CORO1C, DIP2C, SMARCC1, SLC5A7, DIXDC1, MLXIP,
POPDC1, PRPH, PHOX2B, KATNAL1, USP3-AS1, LRIG1, OPN1SW, EIF2B4, ABCC4, ENTREP3, REEP1, PDCD7, CSRP1, CACNA1C, IKZF4, DCP1B, TRMT61A, XK, PLA2G2C, TTLL11, GUCY1A1, IGSF9B, SYDE2, MYOCD, HSPB8,
SEMA3A, PDLIM4, LMOD1, ZNF219, HOXB-AS3, GJC1, LRRC3-DT, ALDH1B1, EIF3B, NDUFAF7, RGMA, ZBTB26, ILK, ATP2B4, PCBP3, RAP1A, IGHMBP2, DCAF10, USP12, STON1, UBE2Q2, SORBS1, RBPMS2, TYW3, TACR2,
PURB, TPM2, TSPAN2, CCDC9B, HOXB3, CHRDL2, MPV17L2, SERTAD4-AS1, GREM2, PHLDB2, UBE3C, PPP1R12C, MIR3164, RAMP1, FBXL22, MFHAS1, NME4, CCDC69, CNTNAP1, SLC26A10P, MYLK, CNN1, UBP1, MAPKAP1, FAM20C,
LINC01799, BCL7B, SMIM28, RBPMS, CHRM3, CACNB2, LIMS2, PCSK7, UBXN10, ZNF48, NTSR1, HAND2-AS1, ANKRD27, JPH2, QRFP, FOXF2, SMTN, TEAD2, LINC01798, F2RL2, GPRACR, NKX2-3, TSPAN18, HAND1, KIZ,
PARVA, RASSF3, MAP3K20, CCDC85C, WDCP, PTCHD1, KLHL23, INAFM2, PGBD1, DNAJB5, MID1, TARS1, LINC02135, MEIS1, KPNA6, MBD5, DIP2C-AS1, MBNL1-AS1, SPOP, SLC4A7, ZEB1, ZSCAN9, HRH1, SCMH1, SLMAP,
METTL24, PRUNE2, RNF150, ZCCHC10, HAND2, MRGPRD, ACTG2, SACK1D, TIPE1, GALNT12, PLEKHO1, ENOX1, GTF2A1L, ZNF614, DPYSL3, POLD3, ATF4, BTC, LINC01082, BMP3, TES, SPEG, EHBP1L1, NXN, ADAM19,
CCL11, COL24A1, TSPAN11, HOXB2, PPARGC1B, SPINDOC, SYNM, TAB2, PCGF6, CHRM2, FZD7, TAF5, PM20D2, RFC4, BAG2, SASS6, PPP2R5E, CTPS1, DES, NT5DC3, FENDRR, PPP1R12B, PTGFRN, LINC01475, EMILIN1,
FERRY3, TGFB1I1, KCNH2, ABL1, ITGA1, FOXP2, RPP21, TTC23, LINC01797, DUSP3, ZACN, PALLD, DHX35, KANK2, SLC25A28, LBR, WNT9A, VCL, MAP3K14, ELAVL1, HMCN2, C8orf88, TCOF1, TEAD3, TRAFD1,
THG1L, ITGA5, ARMC8, GALR2, PPP1R12A, BMPR1A, RRP8, MASP1, SRF, CALD1, RNF216, TIMM44, RSBN1L, HDAC4, FNBP1, NIBAN1, ABCB10, SVIL, JMY, TBC1D1, STON1-GTF2A1L, RNF216-IT1, FBXO30, MAB21L2, USP7,
PGM5-AS1, GEM, KCNMA1, CACNA1H, CSDE1, MSRB3, THAP8, GLP2R, PACERR, TPM1, PGM5, PTBP2, PIP5K1C, SYNPO2, RAB23, MYL6, PTGS1, SAXO6, HCFC2, ZNF519, ZNF639, MRGPRF, AMOTL1, AKAP1, ACTN1,
RWDD1, GPATCH2L, FAXC, ZNF35, PDZRN3, STRN3, KCNQ4, HOXB4, ROR2, ARRDC4, SUZ12, SLC2A8, UPF2, EPHA7, MYH11, ARHGEF25, GDNF, CHRNA5, TMEM252, VEZF1, EML1, STARD13, MORN5, VIP

Kinase: CDK8 (cyclin dependent kinase 8)
